# mRNA metabolic process

Organism: Sus scrofa
Source: Gene Ontology annotations
Aspect: biological process
Further genes annotated only to more specific terms: 426
Evidence codes: IEA electronic annotation; ISS sequence or structural similarity

The chemical reactions and pathways involving mRNA, messenger RNA, which is responsible for carrying the coded genetic 'message', transcribed from DNA, to sites of protein assembly at the ribosomes.

Genes annotated directly (1):
- FASTKD4 (FASTK mitochondrial RNA regulator 4): involved in, ISS

Genes annotated directly: involved in, IEA (9):
- EIF4A3 (eukaryotic translation initiation factor 4A3)
- MAGOH (mago homolog, exon junction complex subunit)
- USP25 (ubiquitin specific peptidase 25)
- NUDT12 (nudix hydrolase 12)
- NCBP1 (nuclear cap binding protein subunit 1)
- MTREX (Mtr4 exosome RNA helicase)
- ATXN2L (ataxin 2 like)
- NCBP2 (nuclear cap binding protein subunit 2)
- RBM8A (RNA binding motif protein 8A)

Identifier: GO:0016071
Synonyms: mRNA metabolism
Parent terms: is a RNA metabolic process
Child terms with annotated genes: mRNA processing (308); mRNA catabolic process (98); histone mRNA metabolic process (19); mRNA transcription (31); mRNA modification (18); mRNA methylguanosine-cap decapping (10)
